# ZNF516 (zinc finger protein 516)

Organism: Homo sapiens
Source: ChEA3 tissue library, breast
Content: genes co-expressed with the factor in samples of this tissue

Co-expressed genes (300):
IRS1, CELSR2, NBPF11, AKAP13, HTT, NRIP1, GFRA1, SULF2, ADCY1, TSHZ3, YPEL2, KDM6B, GOLGA3, ZRANB1, ATXN1, ABHD2, RP11-458D21.5, HERC1, DIDO1, TBC1D9, GREB1, PRICKLE2, THSD4, SDK1, DOCK1,
ATXN7, ATG2B, RREB1, TANC2, ULK1, ATP8B2, SNX29, ELP2, KAT8, TLE3, CREBBP, PKD1P1, RP11-958N24.1, LONRF2, KATNIP, CXXC5, PIK3R1, DIP2C, LARGE1, SLC7A2, ZNF687, CRAMP1, KLHL36, CELSR1, MSI2,
FAM20A, MEIS3, SETD1B, MREG, XPC, FOXO3, C1orf226, DOP1A, RP11-393I2.2, GAK, TPBG, FEM1B, DUSP16, BLTP1, NISCH, TATDN2P2, FAM193A, STX16-NPEPL1, ABCA5, SYTL5, ZNF587B, EP400, NSUN5P1, ARAP1, CREBRF,
JMY, RAB11FIP3, PACS2, NPEPL1, RAI1, DCAF5, CDC42BPB, ZXDC, RPL7AP2, ZNF407, SUSD6, R3HDM2, CHD6, GYS1, KHNYN, IL4R, BRD1, EGR3, SYTL2, NRCAM, HAPSTR1, RP11-478C6.6, ZNF160, HERC2, TMEM88,
ZNF646, COL18A1, APPL2, CTB-179I1.1, SCUBE2, SMIM10L2B, ZSWIM5, CALCOCO1, RP5-884M20.4, KLC1, RP1, CPEB2, ARSD, TBX2, LMX1B, RP11-54I5.1, PER2, BTG2, EEF2, RGPD8, ARL6IP1P2, KCNJ8, KLF9, MADD, TSC22D2,
DSCAM, TMCC1, TUT7, OR2Z1, DLL1, RP11-390P2.2, DDX42, IGKV1D-43, RP11-76H14.2, ATOSA, AP000889.1, TNRC18P1, ERMN, PER1, ADAMTS19, RP11-423E7.1, EIF5A2P1, PHF21A, CD276, FOSL2, MTMR3, SPATA13, AMBRA1, DROSHA, MXD1,
ARID2, SCAF8, MRTFB, PPIAP30, TRMT44, ERBB4, TBC1D2B, RP11-497H16.5, TLK2, RALGAPA2, DIP2A, GNA14, VPS13D, MED13, WDFY3, PCGF3, WASH5P, SESN1, RP4-612C19.2, ZC3H4, ADRA2C, SP1, EIF4B, PDGFRA, CTD-2182N23.1,
EEIG1, GTF3C1, TAOK2, NINJ1, RGPD6, HMCN1, XBP1, OR5P1P, MARK3, SYNE1, IFT140, RBM33, NUMA1, RAB40B, SMIM14, DOCK6, MGRN1, EVL, PATJ, UGDH, MYH14, RXRA, SMG1P3, TAF1, SEMA4C,
PTPRE, FOXK1, ZNF783, VPS13C, HNRNPA1P24, PRELID3BP7, TOGARAM1, DMXL2, S1PR4, MYO9A, ZNF18, H6PD, ENTREP1, PCMTD2, HELZ, KLF4, PCNX1, DHX40, CIRBP, PRRC2B, CHD2, TMEM64, SLC4A10, WSB1, PAN2,
BBC3, SGSH, DDX17, STAT2, ENPP7P5, NAA60, PIP4P1, RASGRP1, SACK1B, CRTC3, NFATC3, EHMT1, OGA, TMEM115, UVSSA, CRY2, ACY3, CCL3L1, MAP3K1, ZZEF1, USP32, ZNF609, MAP3K3, SYT10, UBR4,
YPEL3, ZMYM2, ZBTB4, SPATA46, MED13L, EPC2, SPEN, TMEM26, KMT2D, PPM1D, PPP1R37, LAX1, COL16A1, MRC2, CLEC11A, MCM3AP, RAB5CP2, NINL, SRRM2, ZNF592, RANBP2, OR5BT1P, MAN2C1, ACIN1, PPP1R26,
LENG8, CMYA5, ACAD11, SH3PXD2B, SCYL1, MEX3B, TBX3, MBOAT1, AD000671.6, ARID5B, RP11-430A19.2, CDKN1B, RP11-2H8.3, SH3BP2, SLC39A6, PPP1R12B, ARHGEF10L, ATG101, DMXL1, RALGDS, FRY, SUGP2, SETBP1, GAN, BCL6
